Phenotype: RNA accumulation: normal
Species: Candida albicans SC5314
Database: Candida Genome Database phenotype annotations
Description: Abundance of a specified RNA or class of RNAs.

Genes whose perturbation gives this phenotype (1):
- AGO1 (Ago1p): gain of function, homozygous diploid, classical genetics PMID:38625945
